# aconitate hydratase activity

Organism: Homo sapiens
Source: Harmonizome dataset GO Molecular Function Annotations 2015
Set type: molecular function

Catalysis of the reaction: citrate = isocitrate. The reaction occurs in two steps: (1) citrate = cis-aconitate + H2O, (2) cis-aconitate + H2O = isocitrate. This reaction is the interconversion of citrate and isocitrate via the labile, enzyme-bound intermediate cis-aconitate. Water is removed from one part of the citrate molecule and added back to a different atom to form isocitrate. (Gene Ontology, GO_0003994)

Genes (2):
- ACO1 (aconitase 1)
- ACO2 (aconitase 2)

Link: http://amigo.geneontology.org/amigo/term/GO:0003994
